GO term: lipid phosphorylation
Species: Bos taurus
Database: Gene Ontology annotations
Description: The process of introducing one or more phosphate groups into a lipid, any member of a group of substances soluble in lipid solvents but only sparingly soluble in aqueous solvents.
Identifier: GO:0046834
Parent terms: is a phosphorylation; is a lipid modification
Aspect: biological process
Evidence codes: IEA electronic annotation; ISS sequence or structural similarity

Genes annotated directly (1):
- DGKA (diacylglycerol kinase alpha): involved in, ISS; IEA

Genes annotated directly: involved in, IEA (6):
- DGKG (diacylglycerol kinase gamma)
- DGKQ (diacylglycerol kinase theta)
- DGKI (diacylglycerol kinase iota)
- DGKD (diacylglycerol kinase delta)
- DGKZ (diacylglycerol kinase zeta)
- DGKE (diacylglycerol kinase epsilon)
